dehydrodolichyl diphosphate synthase complex (GO:1904423)
Homo sapiens, miEAA, GO Annotations indirect mature

microRNAs (97):
- hsa-miR-6788-5p
- hsa-miR-3609
- hsa-miR-4710
- hsa-miR-6804-5p
- hsa-miR-26a-5p
- hsa-miR-19a-3p
- hsa-miR-3680-5p
- hsa-miR-27a-3p
- hsa-miR-454-3p
- hsa-miR-6794-3p
- hsa-miR-34b-3p
- hsa-miR-1297
- hsa-miR-103a-3p
- hsa-miR-6799-5p
- hsa-miR-205-3p
- hsa-miR-641
- hsa-miR-6883-5p
- hsa-miR-6513-5p
- hsa-miR-107
- hsa-miR-30c-2-3p
- hsa-miR-3689a-3p
- hsa-miR-216a-3p
- hsa-miR-548az-5p
- hsa-miR-1283
- hsa-miR-548n
- hsa-miR-4465
- hsa-miR-32-5p
- hsa-miR-6785-5p
- hsa-miR-3666
- hsa-miR-301a-3p
- hsa-miR-369-3p
- hsa-miR-16-2-3p
- hsa-miR-1277-5p
- hsa-miR-301b-3p
- hsa-miR-2115-3p
- hsa-miR-27b-3p
- hsa-miR-3617-5p
- hsa-miR-527
- hsa-miR-29b-3p
- hsa-miR-26b-5p
- hsa-miR-8485
- hsa-miR-31-3p
- hsa-miR-149-3p
- hsa-miR-6827-5p
- hsa-miR-552-5p
- hsa-miR-580-3p
- hsa-miR-3682-3p
- hsa-miR-4316
- hsa-miR-450a-1-3p
- hsa-miR-5697
- hsa-miR-3913-5p
- hsa-miR-30b-3p
- hsa-miR-484
- hsa-miR-4728-5p
- hsa-miR-649
- hsa-miR-3689b-3p
- hsa-miR-5008-5p
- hsa-miR-33a-3p
- hsa-miR-4639-3p
- hsa-miR-887-5p
- hsa-miR-3689c
- hsa-miR-374b-5p
- hsa-miR-877-3p
- hsa-miR-504-3p
- hsa-miR-3122
- hsa-miR-144-3p
- hsa-miR-5692c
- hsa-miR-490-3p
- hsa-miR-6779-5p
- hsa-miR-130a-3p
- hsa-miR-548ah-5p
- hsa-miR-375-3p
- hsa-miR-105-5p
- hsa-miR-514b-5p
- hsa-miR-4490
- hsa-miR-7853-5p
- hsa-miR-603
- hsa-miR-651-3p
- hsa-miR-4295
- hsa-miR-130b-3p
- hsa-miR-513c-5p
- hsa-miR-1273h-5p
- hsa-miR-518a-5p
- hsa-miR-548t-5p
- hsa-miR-195-3p
- hsa-miR-5692b
- hsa-miR-8064
- hsa-miR-4705
- hsa-miR-128-3p
- hsa-miR-6089
- hsa-miR-30c-1-3p
- hsa-miR-7106-5p
- hsa-miR-3681-3p
- hsa-miR-19b-3p
- hsa-miR-197-3p
- hsa-miR-6780a-5p
- hsa-miR-374a-5p
